cellular response to follicle-stimulating hormone stimulus
Homo sapiens, miEAA, miRPathDB GO Biological process mature

microRNAs (1):
hsa-miR-433-5p
